Gene list: Mouse 219 L6 IT CTX
Species: Mus musculus
Database: Enrichr library Allen Brain Atlas 10x scRNA 2021
Set type: marker genes of a cell type
Resource: https://portal.brain-map.org/

Up-regulated or higher (95):
- Kdm6b (KDM1 lysine (K)-specific demethylase 6B)
- Amd1 (S-adenosylmethionine decarboxylase 1)
- Bmp3 (bone morphogenetic protein 3)
- Dok5 (docking protein 5)
- Chst11 (carbohydrate sulfotransferase 11)
- Brd2 (bromodomain containing 2)
- Ca12 (carbonic anhydrase 12)
- Tex2 (testis expressed gene 2)
- Cfap36 (cilia and flagella associated protein 36)
- Cdk13 (cyclin dependent kinase 13)
- Ndel1 (nudE neurodevelopment protein 1 like 1)
- Agpat4 (1-acylglycerol-3-phosphate O-acyltransferase 4)
- Nptx2 (neuronal pentraxin 2)
- Golt1b (golgi transport 1B)
- Ccdc6 (coiled-coil domain containing 6)
- Stx4a (syntaxin 4A (placental))
- Fndc3a (fibronectin type III domain containing 3A)
- Arc (activity regulated cytoskeletal-associated protein)
- Hsf2 (heat shock factor 2)
- Dgcr6 (DiGeorge syndrome critical region gene 6)
- Adissp (adipose secreted signaling protein)
- Zmiz1 (zinc finger, MIZ-type containing 1)
- Atf6 (activating transcription factor 6)
- Rap1b (RAS related protein 1b)
- Mamld1 (mastermind-like domain containing 1)
- Actn1 (actinin, alpha 1)
- Nim1k (NIM1 serine/threonine protein kinase)
- Pcsk1 (proprotein convertase subtilisin/kexin type 1)
- Acin1 (apoptotic chromatin condensation inducer 1)
- Mir670hg (MIR670 host gene (non-protein coding))
- Dcun1d5 (defective in cullin neddylation 1 domain containing 5)
- Cldnd1 (claudin domain containing 1)
- Pabpc4 (poly(A) binding protein, cytoplasmic 4)
- Snta1 (syntrophin, acidic 1)
- Eea1 (early endosome antigen 1)
- Mapk6 (mitogen-activated protein kinase 6)
- Jak2 (Janus kinase 2)
- Camkk1 (calcium/calmodulin-dependent protein kinase kinase 1, alpha)
- Fmnl1 (formin-like 1)
- Pdgfa (platelet derived growth factor, alpha)
- Pitpnm2 (phosphatidylinositol transfer protein, membrane-associated 2)
- Nrdc (nardilysin convertase)
- Zfyve28 (zinc finger, FYVE domain containing 28)
- Etv6 (ets variant 6)
- Bcor (BCL6 interacting corepressor)
- Mrpl48 (mitochondrial ribosomal protein L48)
- Tspan31 (tetraspanin 31)
- Dad1 (defender against cell death 1)
- Gmeb2 (glucocorticoid modulatory element binding protein 2)
- Peli1 (pellino 1)
- Rab40b (Rab40B, member RAS oncogene family)
- Hnrnpll (heterogeneous nuclear ribonucleoprotein L-like)
- Tlk1 (tousled-like kinase 1)
- Gatad1 (GATA zinc finger domain containing 1)
- Aprt (adenine phosphoribosyl transferase)
- Adgrd1 (adhesion G protein-coupled receptor D1)
- Abhd2 (abhydrolase domain containing 2)
- Ets2 (Ets proto-oncogene 2, transcription factor)
- Sgms1 (sphingomyelin synthase 1)
- Jarid2 (jumonji and AT-rich interaction domain containing 2)
- Phf21b (PHD finger protein 21B)
- Rab11fip3 (RAB11 family interacting protein 3 (class II))
- Junb (jun B proto-oncogene, AP-1 transcription factor subunit)
- Usp2 (ubiquitin specific peptidase 2)
- Tet3 (tet methylcytosine dioxygenase 3)
- Vgll4 (vestigial like family member 4)
- Lyset (lysosomal enzyme trafficking factor)
- Gnb5 (guanine nucleotide binding protein (G protein), beta 5)
- Btrc (beta-transducin repeat containing protein)
- Gramd4 (GRAM domain containing 4)
- Fosl2 (fos-like antigen 2)
- Ipo5 (importin 5)
- Arl4a (ADP-ribosylation factor-like 4A)
- Mgat3 (mannoside acetylglucosaminyltransferase 3)
- Nin (ninein)
- Hsd17b7 (hydroxysteroid (17-beta) dehydrogenase 7)
- Dag1 (dystroglycan 1)
- Rgs2 (regulator of G-protein signaling 2)
- Cdkn1a (cyclin dependent kinase inhibitor 1A)
- Cinp (cyclin dependent kinase 2 interacting protein)
- Wdr17 (WD repeat domain 17)
- Arfgap2 (ARF GTPase activating protein 2)
- Lrfn2 (leucine rich repeat and fibronectin type III domain containing 2)
- Pabpc1 (poly(A) binding protein, cytoplasmic 1)
- Sertad2 (SERTA domain containing 2)
- Ntng2 (netrin G2)
- Kctd4 (potassium channel tetramerisation domain containing 4)
- Zdbf2 (zinc finger, DBF-type containing 2)
- Fndc3b (fibronectin type III domain containing 3B)
- Arhgap23 (Rho GTPase activating protein 23)
- Trank1 (tetratricopeptide repeat and ankyrin repeat containing 1)
- Gm15398
- Prr7 (proline rich 7 (synaptic))
- Kbtbd11 (kelch repeat and BTB (POZ) domain containing 11)
- Alkbh5 (alkB homolog 5, RNA demethylase)

Down-regulated or lower (12):
- Adcy2 (adenylate cyclase 2)
- Gm10036 (predicted gene 10036)
- Gm9493 (predicted gene 9493)
- Klhl24 (kelch-like 24)
- Robo1 (roundabout guidance receptor 1)
- Rora (RAR-related orphan receptor alpha)
- Rps18-ps5 (ribosomal protein S18, pseudogene 5)
- Scn1a (sodium channel, voltage-gated, type I, alpha)
- Slc25a27 (solute carrier family 25, member 27)
- Tcf4 (transcription factor 4)
- Tenm2 (teneurin transmembrane protein 2)
- Tnrc6b (trinucleotide repeat containing 6b)
